Organism: Caenorhabditis elegans
Source: WormBase phenotype annotations

Genes whose perturbation gives this phenotype (5):
- sid-5 (Systemic RNA interference defective protein 5): (allele) WBPaper00041563
- dyf-2 (WD repeat-containing protein dyf-2): (allele) WB:WBVar00241299
- sid-2 (Systemic RNA interference defective protein 2): (allele) WB:WBVar00241299
- sid-1 (Systemic RNA interference defective protein 1): (allele) WBPaper00005171
- nasp-1 (Protein NASP homolog 1): (RNAi) WBPaper00044013

Phenotype: systemic RNAi variant
Animals are defective for RNAi introduced by environmental means such as in the cases of RNAi triggered by soaking or feeding.
Identifier: WBPhenotype:0000029
Parent terms: is a RNAi response variant
